GO term: antigen processing and presentation following phagocytosis
Species: Bos taurus
Database: Gene Ontology annotations
Description: Antigen processing and presentation which is initiated by uptake of antigen via phagocytosis.
Identifier: GO:0002747
Parent terms: is a antigen processing and presentation
Aspect: biological process
Evidence codes: IEA electronic annotation; ISS sequence or structural similarity

Genes annotated directly (1):
- ARL8B (ADP ribosylation factor like GTPase 8B): involved in, IEA; ISS
